Short transient receptor potential channel 7 (TRPC7)
Therapeutic Target Database, literature-reported target

Gene: TRPC7
Synonyms: hTRP7; Transient receptor protein 7; TRP7; TRP-7
Class: Transient receptor potential catioin channel
Function: Thought to form a receptor-activated non-selective calcium permeant cation channel. Probably is operated by a phosphatidylinositol second messenger system activated by receptor tyrosine kinases or G-protein coupled receptors. Activated by diacylglycerol (DAG) (By similarity). May also be activated by intracellular calcium store depletion.

Drugs by highest clinical status
Investigative: OAG (activator); 2-APB (blocker (channel blocker))
